Organism: Caenorhabditis elegans
Source: WormEnrichr library GO Molecular Function GeneRIF Predicted zscore
Set type: genes predicted for the term from their co-expression with genes already linked to it

Genes (200):
VM106R.1, nlp-13, F20A1.4, npr-16, shw-1, jnk-1, unc-41, cab-1, dop-1, arrd-6, ida-1, ssr-2, F21D12.3, F19C6.3, unc-13, seb-3, unc-104, gpa-3, C03H5.6, daf-37, dmsr-8, glb-25, syd-1, acy-2, dmsr-5,
unc-36, clh-2, aexr-3, npr-3, cha-1, H01G02.3, nanp-1, cmk-1, dmsr-6, nhr-1, sipa-1, zig-5, ubc-17, glb-23, tpa-1, egl-10, nlp-18, pdf-1, nhr-157, rpy-1, dop-2, ckr-2, gar-1, T28D6.5, npr-7,
tyra-3, dgk-3, plc-1, xbx-5, sul-2, pitp-1, unc-2, tba-5, nep-26, dgk-1, K09E9.4, F10E7.9, drn-1, pde-4, kvs-3, tbc-8, egl-2, lin-14, shl-1, nrx-1, ptl-1, ubc-21, sue-1, unc-7, sbt-1,
exp-2, tbc-16, F25E5.16, snt-4, ckr-1, glc-3, pghm-1, mpz-1, Y54G2A.26, rbf-1, unc-18, lev-10, unc-1, unc-14, F54C9.7, T12A7.2, lgc-46, nlp-14, cpna-4, frpr-18, pde-3, kcnl-2, DH11.5, cho-1, ilcr-1,
bug-1, nrsn-1, flp-9, arrd-17, atln-2, hif-1, F20D6.8, gbb-1, F32B5.7, marc-5, madd-4, cpx-2, ZK265.7, cal-4, nep-11, C29H12.6, T07F12.4, cest-19, npr-2, unc-9, aex-3, aat-5, dmsr-1, nlp-8, ZC581.9,
eat-4, olrn-1, abts-3, cdka-1, cpna-5, egl-8, unc-103, lgc-39, unc-64, gpa-7, clip-1, rgs-6, nssp-61, H10E21.5, pll-1, rab-3, srsy-2, cah-6, lgc-56, K05F1.6, nep-21, dgk-5, frpr-9, amt-3, mgl-3,
trk-1, trp-2, gar-2, twk-17, pde-1, glb-24, twk-2, unc-10, unc-77, inx-1, frm-8, tom-1, camt-1, flp-18, W05H12.1, mgl-2, ncx-4, gbb-2, kin-1, F58H1.7, lge-1, sta-1, kcnl-1, tax-6, F54G2.1,
ceh-24, ccb-1, daf-5, qui-1, nssp-70, M03C11.1, fbxa-152, egl-21, pdfr-1, prhg-1, jip-1, mfsd-6, nca-2, ndrr-2, F28E10.1, rimb-1, dyn-1, gpcp-1, dop-5, snt-3, unc-80, unc-79, flp-1, nlp-55, fmil-1

Set: neuropeptide binding (GO:0042923)
